# mitotic spindle assembly (GO:0090307)

Organism: Homo sapiens
Source: miEAA, GO Annotations indirect mature

microRNAs (661):
hsa-let-7a-2-3p hsa-let-7a-5p hsa-let-7b-5p hsa-let-7c-3p hsa-let-7c-5p hsa-let-7d-5p hsa-let-7e-5p hsa-let-7f-5p hsa-let-7g-3p hsa-let-7g-5p hsa-let-7i-5p hsa-miR-1-3p hsa-miR-1-5p hsa-miR-101-3p hsa-miR-106a-5p hsa-miR-106b-5p hsa-miR-10a-3p hsa-miR-10a-5p hsa-miR-1184 hsa-miR-1205 hsa-miR-1207-3p hsa-miR-122-5p hsa-miR-1224-3p hsa-miR-1226-5p hsa-miR-1227-3p
hsa-miR-1227-5p hsa-miR-1229-3p hsa-miR-122b-3p hsa-miR-1233-5p hsa-miR-1236-3p hsa-miR-1237-3p hsa-miR-124-3p hsa-miR-1245a hsa-miR-1252-3p hsa-miR-125a-3p hsa-miR-125b-5p hsa-miR-1260a hsa-miR-1260b hsa-miR-1266-5p hsa-miR-1271-3p hsa-miR-1272 hsa-miR-1273h-5p hsa-miR-128-1-5p hsa-miR-128-2-5p hsa-miR-128-3p hsa-miR-1283 hsa-miR-129-5p hsa-miR-1292-5p hsa-miR-1296-5p hsa-miR-1297
hsa-miR-1304-3p hsa-miR-1304-5p hsa-miR-1306-5p hsa-miR-1307-3p hsa-miR-130a-3p hsa-miR-130b-3p hsa-miR-132-3p hsa-miR-1321 hsa-miR-1322 hsa-miR-1323 hsa-miR-1324 hsa-miR-133a-5p hsa-miR-133b hsa-miR-134-3p hsa-miR-1343-3p hsa-miR-135a-3p hsa-miR-136-5p hsa-miR-140-3p hsa-miR-142-3p hsa-miR-144-3p hsa-miR-1468-3p hsa-miR-146a-5p hsa-miR-146b-3p hsa-miR-146b-5p hsa-miR-149-5p
hsa-miR-150-5p hsa-miR-155-5p hsa-miR-15a-5p hsa-miR-15b-5p hsa-miR-16-1-3p hsa-miR-16-5p hsa-miR-17-3p hsa-miR-17-5p hsa-miR-181a-5p hsa-miR-181b-5p hsa-miR-181c-5p hsa-miR-181d-5p hsa-miR-182-5p hsa-miR-183-5p hsa-miR-185-5p hsa-miR-186-3p hsa-miR-186-5p hsa-miR-188-3p hsa-miR-1909-3p hsa-miR-1911-5p hsa-miR-1914-3p hsa-miR-1915-3p hsa-miR-192-5p hsa-miR-193b-3p hsa-miR-195-5p
hsa-miR-196a-5p hsa-miR-1976 hsa-miR-19a-3p hsa-miR-19b-3p hsa-miR-200b-3p hsa-miR-200b-5p hsa-miR-200c-3p hsa-miR-202-3p hsa-miR-202-5p hsa-miR-203a-3p hsa-miR-204-3p hsa-miR-205-3p hsa-miR-2053 hsa-miR-2054 hsa-miR-20a-5p hsa-miR-20b-5p hsa-miR-21-3p hsa-miR-21-5p hsa-miR-210-3p hsa-miR-2113 hsa-miR-212-3p hsa-miR-215-3p hsa-miR-215-5p hsa-miR-216a-3p hsa-miR-218-5p
hsa-miR-221-3p hsa-miR-222-3p hsa-miR-224-5p hsa-miR-2277-3p hsa-miR-2278 hsa-miR-2355-5p hsa-miR-23a-3p hsa-miR-23b-3p hsa-miR-24-3p hsa-miR-2467-3p hsa-miR-25-3p hsa-miR-2681-5p hsa-miR-26a-5p hsa-miR-26b-5p hsa-miR-27a-3p hsa-miR-27b-3p hsa-miR-27b-5p hsa-miR-28-5p hsa-miR-299-3p hsa-miR-301a-3p hsa-miR-301b-3p hsa-miR-302a-3p hsa-miR-302a-5p hsa-miR-302b-3p hsa-miR-302c-3p
hsa-miR-302d-3p hsa-miR-302e hsa-miR-3065-3p hsa-miR-30a-3p hsa-miR-30a-5p hsa-miR-30b-3p hsa-miR-30b-5p hsa-miR-30c-1-3p hsa-miR-30c-2-3p hsa-miR-30c-5p hsa-miR-30d-3p hsa-miR-30d-5p hsa-miR-30e-3p hsa-miR-30e-5p hsa-miR-31-3p hsa-miR-31-5p hsa-miR-3116 hsa-miR-3119 hsa-miR-3120-5p hsa-miR-3121-3p hsa-miR-3121-5p hsa-miR-3126-5p hsa-miR-3136-5p hsa-miR-3156-3p hsa-miR-3158-5p
hsa-miR-3162-5p hsa-miR-3163 hsa-miR-3173-5p hsa-miR-3177-5p hsa-miR-3182 hsa-miR-3183 hsa-miR-3184-5p hsa-miR-3187-3p hsa-miR-3189-5p hsa-miR-320a-3p hsa-miR-320c hsa-miR-323b-3p hsa-miR-324-5p hsa-miR-328-3p hsa-miR-329-3p hsa-miR-331-3p hsa-miR-331-5p hsa-miR-335-3p hsa-miR-335-5p hsa-miR-338-3p hsa-miR-339-5p hsa-miR-33a-3p hsa-miR-33b-3p hsa-miR-340-5p hsa-miR-342-5p
hsa-miR-34a-5p hsa-miR-34c-3p hsa-miR-3606-3p hsa-miR-3606-5p hsa-miR-361-3p hsa-miR-361-5p hsa-miR-3613-3p hsa-miR-3613-5p hsa-miR-362-3p hsa-miR-3620-3p hsa-miR-3622a-5p hsa-miR-3646 hsa-miR-3651 hsa-miR-3662 hsa-miR-3663-5p hsa-miR-3664-3p hsa-miR-3666 hsa-miR-3670 hsa-miR-3671 hsa-miR-3678-3p hsa-miR-3680-5p hsa-miR-3681-3p hsa-miR-3689a-3p hsa-miR-3689b-3p hsa-miR-3689c
hsa-miR-3691-3p hsa-miR-371a-3p hsa-miR-371b-3p hsa-miR-371b-5p hsa-miR-372-3p hsa-miR-373-3p hsa-miR-373-5p hsa-miR-375-3p hsa-miR-376c-3p hsa-miR-378a-3p hsa-miR-378a-5p hsa-miR-382-5p hsa-miR-383-3p hsa-miR-383-5p hsa-miR-3910 hsa-miR-3919 hsa-miR-3929 hsa-miR-3934-3p hsa-miR-3934-5p hsa-miR-3936 hsa-miR-3941 hsa-miR-3942-3p hsa-miR-3943 hsa-miR-3960 hsa-miR-409-3p
hsa-miR-409-5p hsa-miR-410-3p hsa-miR-412-3p hsa-miR-423-3p hsa-miR-423-5p hsa-miR-425-5p hsa-miR-4252 hsa-miR-4267 hsa-miR-4269 hsa-miR-4270 hsa-miR-4271 hsa-miR-4276 hsa-miR-4278 hsa-miR-4279 hsa-miR-4282 hsa-miR-4284 hsa-miR-4292 hsa-miR-4294 hsa-miR-4295 hsa-miR-4307 hsa-miR-4318 hsa-miR-4320 hsa-miR-4323 hsa-miR-4329 hsa-miR-4422
hsa-miR-4424 hsa-miR-4425 hsa-miR-4427 hsa-miR-4433a-3p hsa-miR-4438 hsa-miR-4439 hsa-miR-4441 hsa-miR-4446-3p hsa-miR-4455 hsa-miR-4456 hsa-miR-4458 hsa-miR-4465 hsa-miR-4467 hsa-miR-4468 hsa-miR-4471 hsa-miR-4474-3p hsa-miR-4478 hsa-miR-4484 hsa-miR-4491 hsa-miR-4495 hsa-miR-4496 hsa-miR-449b-3p hsa-miR-4500 hsa-miR-4502 hsa-miR-450b-3p
hsa-miR-4513 hsa-miR-4517 hsa-miR-4518 hsa-miR-4519 hsa-miR-452-5p hsa-miR-4520-2-3p hsa-miR-4520-3p hsa-miR-4524a-3p hsa-miR-4524b-3p hsa-miR-4529-5p hsa-miR-4530 hsa-miR-4536-5p hsa-miR-454-3p hsa-miR-454-5p hsa-miR-455-3p hsa-miR-4638-5p hsa-miR-4640-5p hsa-miR-4646-5p hsa-miR-4648 hsa-miR-4654 hsa-miR-4657 hsa-miR-4664-5p hsa-miR-4668-3p hsa-miR-4675 hsa-miR-4676-3p
hsa-miR-4677-3p hsa-miR-4679 hsa-miR-4680-3p hsa-miR-4682 hsa-miR-4683 hsa-miR-4684-5p hsa-miR-4686 hsa-miR-4687-3p hsa-miR-4693-5p hsa-miR-4699-3p hsa-miR-4700-3p hsa-miR-4708-3p hsa-miR-4711-3p hsa-miR-4712-5p hsa-miR-4713-3p hsa-miR-4715-3p hsa-miR-4716-3p hsa-miR-4721 hsa-miR-4722-3p hsa-miR-4722-5p hsa-miR-4723-3p hsa-miR-4723-5p hsa-miR-4725-3p hsa-miR-4725-5p hsa-miR-4726-3p
hsa-miR-4726-5p hsa-miR-4731-5p hsa-miR-4739 hsa-miR-4740-3p hsa-miR-4741 hsa-miR-4742-3p hsa-miR-4747-5p hsa-miR-4753-5p hsa-miR-4756-3p hsa-miR-4756-5p hsa-miR-4762-5p hsa-miR-4766-3p hsa-miR-4768-3p hsa-miR-4768-5p hsa-miR-4769-5p hsa-miR-4772-3p hsa-miR-4774-5p hsa-miR-4779 hsa-miR-4786-3p hsa-miR-4789-3p hsa-miR-4793-5p hsa-miR-4798-5p hsa-miR-4803 hsa-miR-483-3p hsa-miR-483-5p
hsa-miR-484 hsa-miR-490-3p hsa-miR-493-5p hsa-miR-498-5p hsa-miR-4999-3p hsa-miR-5003-3p hsa-miR-5003-5p hsa-miR-5007-3p hsa-miR-504-3p hsa-miR-504-5p hsa-miR-505-5p hsa-miR-5089-5p hsa-miR-511-3p hsa-miR-512-3p hsa-miR-513a-3p hsa-miR-513a-5p hsa-miR-513c-3p hsa-miR-515-3p hsa-miR-515-5p hsa-miR-5186 hsa-miR-5187-3p hsa-miR-5190 hsa-miR-5193 hsa-miR-5194 hsa-miR-5196-3p
hsa-miR-5196-5p hsa-miR-519a-3p hsa-miR-519b-3p hsa-miR-519c-3p hsa-miR-519d-3p hsa-miR-519d-5p hsa-miR-519e-3p hsa-miR-519e-5p hsa-miR-520a-3p hsa-miR-520a-5p hsa-miR-520b-3p hsa-miR-520c-3p hsa-miR-520d-3p hsa-miR-520d-5p hsa-miR-520e-3p hsa-miR-524-3p hsa-miR-524-5p hsa-miR-525-3p hsa-miR-525-5p hsa-miR-526b-3p hsa-miR-526b-5p hsa-miR-532-3p hsa-miR-541-3p hsa-miR-548a-5p hsa-miR-548ab
hsa-miR-548ac hsa-miR-548ad-5p hsa-miR-548ae-3p hsa-miR-548ae-5p hsa-miR-548ah-3p hsa-miR-548aj-3p hsa-miR-548aj-5p hsa-miR-548ak hsa-miR-548am-3p hsa-miR-548am-5p hsa-miR-548an hsa-miR-548ap-5p hsa-miR-548aq-3p hsa-miR-548aq-5p hsa-miR-548ar-5p hsa-miR-548as-3p hsa-miR-548as-5p hsa-miR-548au-5p hsa-miR-548aw hsa-miR-548ay-5p hsa-miR-548az-5p hsa-miR-548b-5p hsa-miR-548bb-3p hsa-miR-548bb-5p hsa-miR-548c-3p
hsa-miR-548c-5p hsa-miR-548d-3p hsa-miR-548d-5p hsa-miR-548f-5p hsa-miR-548g-5p hsa-miR-548h-3p hsa-miR-548h-5p hsa-miR-548i hsa-miR-548j-3p hsa-miR-548j-5p hsa-miR-548m hsa-miR-548n hsa-miR-548o-3p hsa-miR-548o-5p hsa-miR-548p hsa-miR-548q hsa-miR-548t-5p hsa-miR-548w hsa-miR-548x-3p hsa-miR-548x-5p hsa-miR-548y hsa-miR-548z hsa-miR-550a-3-5p hsa-miR-550a-5p hsa-miR-550b-2-5p
hsa-miR-552-3p hsa-miR-5571-5p hsa-miR-5582-3p hsa-miR-5582-5p hsa-miR-5583-3p hsa-miR-5586-5p hsa-miR-5589-5p hsa-miR-559 hsa-miR-5694 hsa-miR-5695 hsa-miR-5697 hsa-miR-5698 hsa-miR-577 hsa-miR-581 hsa-miR-586 hsa-miR-590-3p hsa-miR-592 hsa-miR-595 hsa-miR-597-5p hsa-miR-603 hsa-miR-605-5p hsa-miR-607 hsa-miR-6074 hsa-miR-6080 hsa-miR-609
hsa-miR-6132 hsa-miR-615-3p hsa-miR-616-5p hsa-miR-619-5p hsa-miR-625-5p hsa-miR-626 hsa-miR-627-3p hsa-miR-629-3p hsa-miR-637 hsa-miR-646 hsa-miR-6499-3p hsa-miR-6504-3p hsa-miR-6506-5p hsa-miR-6507-3p hsa-miR-6507-5p hsa-miR-6508-3p hsa-miR-6509-5p hsa-miR-6511a-3p hsa-miR-6511b-3p hsa-miR-6513-5p hsa-miR-6516-3p hsa-miR-654-5p hsa-miR-661 hsa-miR-665 hsa-miR-6715b-5p
hsa-miR-6722-3p hsa-miR-6727-3p hsa-miR-6728-5p hsa-miR-6731-5p hsa-miR-6732-5p hsa-miR-6733-3p hsa-miR-6734-3p hsa-miR-6734-5p hsa-miR-6736-3p hsa-miR-6738-5p hsa-miR-6741-3p hsa-miR-6746-5p hsa-miR-6747-3p hsa-miR-6750-3p hsa-miR-6751-5p hsa-miR-6752-5p hsa-miR-6754-3p hsa-miR-6754-5p hsa-miR-6757-5p hsa-miR-6762-5p hsa-miR-6764-5p hsa-miR-6767-3p hsa-miR-6768-3p hsa-miR-6769a-3p hsa-miR-6769a-5p
hsa-miR-6769b-3p hsa-miR-6769b-5p hsa-miR-6771-5p hsa-miR-6777-3p hsa-miR-6778-3p hsa-miR-6778-5p hsa-miR-6779-5p hsa-miR-6780a-5p hsa-miR-6780b-5p hsa-miR-6782-3p hsa-miR-6782-5p hsa-miR-6783-3p hsa-miR-6784-3p hsa-miR-6788-5p hsa-miR-6791-5p hsa-miR-6794-5p hsa-miR-6796-3p hsa-miR-6798-5p hsa-miR-6799-3p hsa-miR-6800-3p hsa-miR-6803-5p hsa-miR-6804-5p hsa-miR-6805-5p hsa-miR-6807-5p hsa-miR-6809-3p
hsa-miR-6809-5p hsa-miR-6816-3p hsa-miR-6827-5p hsa-miR-6832-5p hsa-miR-6833-3p hsa-miR-6834-5p hsa-miR-6835-3p hsa-miR-6835-5p hsa-miR-6836-5p hsa-miR-6837-3p hsa-miR-6838-3p hsa-miR-6840-3p hsa-miR-6842-5p hsa-miR-6843-3p hsa-miR-6845-5p hsa-miR-6847-3p hsa-miR-6847-5p hsa-miR-6848-3p hsa-miR-6852-5p hsa-miR-6854-5p hsa-miR-6855-3p hsa-miR-6857-3p hsa-miR-6862-3p hsa-miR-6865-3p hsa-miR-6867-5p
hsa-miR-6869-5p hsa-miR-6870-5p hsa-miR-6871-3p hsa-miR-6873-3p hsa-miR-6873-5p hsa-miR-6875-5p hsa-miR-6876-3p hsa-miR-6877-5p hsa-miR-6878-5p hsa-miR-6881-5p hsa-miR-6889-3p hsa-miR-6890-3p hsa-miR-6895-5p hsa-miR-7-5p hsa-miR-7110-3p hsa-miR-7110-5p hsa-miR-7111-5p hsa-miR-7114-5p hsa-miR-7151-3p hsa-miR-7153-3p hsa-miR-744-5p hsa-miR-764 hsa-miR-766-3p hsa-miR-769-3p hsa-miR-770-5p
hsa-miR-7844-5p hsa-miR-7845-5p hsa-miR-7851-3p hsa-miR-7975 hsa-miR-7976 hsa-miR-8055 hsa-miR-8059 hsa-miR-8062 hsa-miR-8068 hsa-miR-8072 hsa-miR-8077 hsa-miR-8079 hsa-miR-8081 hsa-miR-8085 hsa-miR-8485 hsa-miR-874-3p hsa-miR-877-3p hsa-miR-887-5p hsa-miR-888-3p hsa-miR-891b hsa-miR-892a hsa-miR-892c-3p hsa-miR-9-5p hsa-miR-921 hsa-miR-92a-1-5p
hsa-miR-92a-2-5p hsa-miR-92a-3p hsa-miR-92b-3p hsa-miR-93-3p hsa-miR-93-5p hsa-miR-936 hsa-miR-943 hsa-miR-96-3p hsa-miR-98-5p hsa-miR-99a-3p hsa-miR-99b-3p
